Set: MP:0008115 abnormal dendritic cell differentiation
Species: Mus musculus
Database: Enrichr library MGI Mammalian Phenotype 2017
Set type: genes associated with a phenotype

Genes (10):
Vdr, Jak3, Azi2, Batf3, Runx3, Il13, Bcl11a, Mir142hg, Myd88, Traf6
